Organism: Homo sapiens
Source: Harmonizome dataset DrugBank Drug Targets
Set type: drug
Association: protein-drug associations by manual literature curation
Measurement: association by literature curation

Genes (11):
PTGS1 SLC22A11 ALB ABCC4 SLCO1A2 CXCR1 PTGS2 CYP2C8 SLC22A7 SLC22A6 SLC22A8

Set: Ketoprofen
An oxo monocarboxylic acid that consists of propionic acid substituted by a 3-benzoylphenyl group at position 2. (Chemical Entities of Biological Interest Ontology, CHEBI_6128)
Link: http://www.drugbank.ca/drugs/DB01009
